# PMC3136902__F1

Organism: Homo sapiens
Source: Harmonizome dataset PFOCR Pathway Figure Associations 2024
Set type: pathway
Association: protein-pathway associations extracted from figures in published literature
Measurement: association by literature curation

IL-1RI signaling (Pathway Figure Optical Character Recognition, )

Genes (10):
- IL1B (interleukin 1 beta)
- IRAK1 (interleukin 1 receptor associated kinase 1)
- IRAK2 (interleukin 1 receptor associated kinase 2)
- IRAK4 (interleukin 1 receptor associated kinase 4)
- JUN (Jun proto-oncogene, AP-1 transcription factor subunit)
- MYD88 (MYD88 innate immune signal transduction adaptor)
- SIGIRR (single Ig and TIR domain containing)
- TAB1 (TGF-beta activated kinase 1 (MAP3K7) binding protein 1)
- TOLLIP (toll interacting protein)
- TRAF6 (TNF receptor associated factor 6)

Study: PMC3136902
Link: https://pfocr.wikipathways.org/figures/PMC3136902__F1.html
